Organism: Xenopus laevis
Source: Alliance of Genome Resources disease annotations
Evidence codes: IEA electronic annotation

Associated genes (1):
- ar.L (androgen receptor L homeolog): implicated via orthology, IEA based on AR (Hsa)

Disease: androgenic alopecia
An alopecia that is characterized by M-shaped hair line recession and thinning of hair at the crown of the head in males.
Identifier: DOID:0050801
Synonyms: alopecia androgenetica, male pattern baldness; androgenetic alopecia
Parent terms: is a alopecia
